Organism: Homo sapiens
Source: Enrichr library DSigDB
Set type: genes related to a drug: targets, kinase assay hits, perturbation signatures and literature links
Resource: http://tanlab.ucdenver.edu/DSigDB/DSigDBv1.0/

Genes (20):
CYP2B6, INS, DRD2, ESR1, PGR, NR4A1, DDR2, CYP19A1, ERBB2, CYP3A4, BRD2, EGF, CYP2C8, PRL, EGFR, MTOR, PR@, AKR1B1, EREG, SCN5A

Set: letrozole BOSS
